Organism: Macaca mulatta
Source: Gene Ontology annotations
Aspect: cellular component
Evidence codes: IBA biological aspect of ancestor; IEA electronic annotation

Genes annotated directly (2):
- ELMO1 (engulfment and cell motility 1): part of, IBA; IEA
- SMCR8 (SMCR8-C9orf72 complex subunit): part of, IBA; IEA

Genes annotated directly: part of, IEA (6):
- C9orf72 (C9orf72-SMCR8 complex subunit)
- RAP1A (RAP1A, member of RAS oncogene family)
- DGKI (diacylglycerol kinase iota)
- PDE3B (phosphodiesterase 3B)
- WDR41 (WD repeat domain 41)
- RASGRP3 (RAS guanyl releasing protein 3)

Further genes annotated to more specific terms (19):
RMC1, SLC38A9, EIF2B4, EIF2B5, A0A5F8AJF2, RGP1, LAMTOR1, RIC1, MON1A, LAMTOR4, LAMTOR2, EIF2B1, LAMTOR5, EIF2B3, MON1B, LAMTOR3, EIF2B2, LOC718128, LOC106995287

GO term: guanyl-nucleotide exchange factor complex
A protein complex that stimulates the exchange of guanyl nucleotides associated with a GTPase.
Identifier: GO:0032045
Parent terms: is a intracellular protein-containing complex
Child terms with annotated genes: eukaryotic translation initiation factor 2B complex (5); Ric1-Rgp1 guanyl-nucleotide exchange factor complex (2); Mon1-Ccz1 complex (5); Ragulator complex (7)
